# phosphorylation

Organism: Arabidopsis thaliana
Source: Gene Ontology annotations
Aspect: biological process
Evidence codes: IDA direct assay; IPI physical interaction; TAS traceable author statement

The process of introducing a phosphate group into a molecule, usually with the formation of a phosphoric ester, a phosphoric anhydride or a phosphoric amide.

Genes annotated directly (6):
- ATSK12 (Protein kinase superfamily protein): acts upstream of or within, IDA PMID:7509023
- CKI1: acts upstream of or within, TAS PMID:15012205
- SK 11 (shaggy-related kinase 11): acts upstream of or within, IDA PMID:7509023
- AUR3 (ataurora3): acts upstream of or within, IPI with HTR12 PMID:31404279
- APK (APS kinase): acts upstream of or within, IDA PMID:11488606
- MPK4 (MAP kinase 4): acts upstream of or within, IDA PMID:15990873

Further genes annotated to more specific terms (177):
EMS1, AT3G17850, AT5G35580, AT4G13000, PK1, CKA2, CSK, AT1G16670, UCN, MAPKKK7, AT1G11330, AT2G25760, PBS1, AT4G11570, RK2, AT4G02630, MKK9, SRPK4, AT5G49760, KIN11, PPCK2, AME3, PI4K GAMMA 4, PWD, AT1G68330,
AT4G05150, AT4G16970, AT2G40120, AT3G13690, FC2, RK1, WNK6, SERK5, YAK1, PDK1, SD1-13, FER, MPK17, MPK3, AT5G38210, AT5G65600, PERK1, PEPKR1, CKL6, D6PK, CDL1, WNK7, PSEUDOSRKA, AT5G65530, MPK2,
PDK, AT1G51850, ATPI4K ALPHA, AT5G09890, PIRL3, S6K2, SIP4, AT1G03920, WNK1, CDPK1, STY46, CRK3, BIK1, AT3G61160, SD1-29, AT2G43850, BIN2, AT5G18910, CRK1, MAPKKK14, HT1, SERK4, AT5G25440, CERK1, CTR1,
PERK5, GHR1, AT3G24715, AT3G45410, AT2G31800, ARR4, CDPK6, CPK1, CAK1AT, SKdZeta, IRE1A, LRR XI-23, GALK, PHOT1, AT3G59110, RLK4, AT1G01540, WNK2, NP1, AT5G18190, WAKL2, AT4G03260, SK13, PI4K GAMMA 7, CDPK2,
WNK4, CDC25, AT3G23310, AT4G13160, RIPK, AT1G17160, AT5G24430, PPK1, MAPKKK6, MAPKKK18, EMB1290, AT4G10010, MAPKKK5, OST1, WOL, ZIGA4, AT1G79620, MEKK1, RIN4, MPK6, ckl4, AT3G45430, AT1G11440, AT3G20200, CRK2,
CDKB2;2, CKB1, SERK1, CIPK8, HLECRK, SD2-5, AT3G17410, D6PKL2, PHOT2, MEE62, MAPKKK20, AT2G01210, CDKB1;1, NEK5, AT3G03940, HAE, WNK5, MAPKKK16, AT1G67580, GRIK1, SK32, WNK9, MPK12, CPK17, ATPK7,
AT4G28650, AGC2-1, SIK1, SNRK2.1, CPK13, WNK8, WNK3, AT1G56720, AT5G60280, D6PKL1, EDR1, CPK28, NP3, THE1, GSK1, CRY1, GalAK, GRIK2, AT3G23750, AT2G24360, GCN2, CLV1, SNF4, CPK6, TOPP4,
MAPKKK13, ALE2

Identifier: GO:0016310
Parent terms: is a phosphate-containing compound metabolic process
Child terms with annotated genes: protein phosphorylation (177); carbohydrate phosphorylation (3)
